GO term: protein import into peroxisome membrane
Species: Rattus norvegicus
Database: Gene Ontology annotations
Description: The targeting of proteins into the peroxisomal membrane. The process is not well understood, but both signals and mechanism differ from those involved in peroxisomal matrix protein import.
Identifier: GO:0045046
Synonyms: peroxisome membrane protein import; protein transport into peroxisome membrane
Parent terms: is a intracellular protein transport; is a peroxisomal membrane transport; is a protein localization to membrane; is a protein localization to peroxisome; is a establishment of protein localization to peroxisome; is a establishment of protein localization to membrane
Aspect: biological process
Evidence codes: IBA biological aspect of ancestor; IEA electronic annotation; ISO sequence orthology

Genes annotated directly (6):
- Pex19 (peroxisomal biogenesis factor 19): involved in, IBA; ISO
- Pex26 (peroxisomal biogenesis factor 26): involved in, IEA
- Rab8b (RAB8B, member RAS oncogene family): involved in, IEA; ISO
- Pex5 (peroxisomal biogenesis factor 5): involved in, ISO
- Pex3 (peroxisomal biogenesis factor 3): involved in, IBA; ISO
- Pex16 (peroxisomal biogenesis factor 16): involved in, IEA; ISO
